GO term: vesicle transport along actin filament
Species: Sus scrofa
Database: Gene Ontology annotations
Description: Movement of a vesicle along an actin filament, mediated by motor proteins.
Identifier: GO:0030050
Parent terms: is a actin filament-based movement; is a actin filament-based transport; is a vesicle cytoskeletal trafficking
Aspect: biological process
Evidence codes: IEA electronic annotation

Genes annotated directly (1):
- MYO5A (myosin VA): involved in, IEA
